Organism: Homo sapiens
Source: Enrichr library PhenGenI Association 2021
Set type: genes mapped to variants associated with a trait
Resource: https://www.ncbi.nlm.nih.gov/gap/phegeni

Genes (37):
HMGB1P18, OR51A5P, RPS3AP19, TOM1L1, OR51A2, FAU, MIR4708, PRMT8, NEGR1, RPS3AP5, MIR3646, TTC39B, SWI5, DCC, RNU1-18P, KLF12, FST, GRID1-AS1, LOC101928617, LINC01620, ASCC3, AGGF1, HMGB3P18, LUZP1, ZNHIT2,
KCNS3, FUT8-AS1, RPSAP29, NECTIN3-AS1, BCR, ADH5P2, COLEC12, ENPP7P11, MSGN1, GRIK2, THOC1, OLAH

Set: Coenzyme Q10
